# regulation of pronephros size (GO:0035565)

Organism: Mus musculus
Source: miEAA, GO Annotations indirect mature

microRNAs (1):
mmu-miR-802-5p
